Immune Thrombocytopenic Purpura
Homo sapiens, Harmonizome dataset DisGeNET Gene-Disease Associations

Link: https://www.disgenet.org/browser/0/1/0/C0398650
Set type: disease
Association: gene-disease associations curated from genetic association studies
Measurement: genetic association by data aggregation from genome-wide association and other genetic association studies

Genes (297):
FASLG, HES1, HAVCR2, IL9, NAP1L1, AHCY, IL1RN, TNFAIP3, HPSE, LEP, IL23A, MAPK1, ATG7, NRP1, CXCL16, CD274, TP53, BCL10, CD72, CAMP, FCGR1A, MIF, GCHFR, CD69, MS4A1,
PTPRC, PTGS1, PRB2, KRT20, TBXT, TNFSF4, IL4R, DDX5, PYCARD, TRPM8, MALT1, TRIM21, ITGB3, TPO, KLRD1, NOTCH1, BID, CASP3, ABCB1, BCL6, HOXB4, IL2RA, CD44, CXCR3, F2RL3,
PTEN, IL1R1, CCR3, TNFSF13B, LOC105375355, GP9, HLA-A, VWF, GRN, SUB1, NR3C1, VNN1, CARD9, ADAMTS13, PRKCD, SMPD1, IL12A, IL5, IL37, IL11, RASGRP1, KMT2D, GATA3, CD40LG, MRPL28,
HAVCR1, GATA2, ICOS, MAPK8, ANP32B, FOXP3, IL27, CD68, FCGRT, CXCR4, CRP, IL17F, PTGS2, TNF, HLA-B, RTEL1, HLA-DPB1, IL1B, STS, TIMELESS, TG, TSHZ1, GP6, CUL9, GGCT,
EPHB2, SYK, CXCL12, HPSE2, LOC102723407, CXCL13, FCGR3B, MBD2, IL17A, CR2, SERPINE1, SLC7A4, CD47, CD19, FCGR3A, FKBP5, ZAP70, DNMT3A, LOC102724971, MYDGF, CXCL10, PNP, KIR3DL1, CD70, ACP5,
KIR2DS1, CDKN2B, RUNX1, THPO, CIITA, GALC, NFKB2, S100A8, SIAH2, GEM, TBX21, NCAM1, FCGR2B, RFXANK, APOH, BCL2, ACSBG1, NLRP3, LTA, KIR3DL2, NXT1, RFX5, CDK5R1, CXCL8, CD28,
CCR2, RHD, HLA-DOA, TNFRSF13B, IL6, HIF1A, IL21, TCIRG1, ITGA2B, NFKB1, KIR2DS2, IL10, GFI1B, GZMB, AR, ISG20, MAP6, GATA4, MRC1, CLEC1B, MNAT1, CSF2, CXCR6, STAT4, IGH,
RUNX3, FGF2, TIMP3, DLL1, TBC1D9, THBD, IL7R, CD81, FCER1G, SMAD7, TRIT1, FCN2, TNFSF12, IKBKG, GP5, CCL11, CCR5, JAK2, TNFRSF17, STAT1, IDO1, KIR2DS5, IL33, TNFSF13, SELP,
SEMA4D, ABO, MT-CO1, IL4, CCL18, HOXD13, VDR, NELL1, LOC102724023, BMI1, KDM6A, MDM2, FCGR2A, LGALS9, RFXAP, STAT3, COMMD3-BMI1, INSRR, TNFRSF13C, GATD3, SCAMP2, IL23R, CASP10, MYH9, ROS1,
CCL2, IL17D, RAPH1, SELE, GP1BA, IL18BP, CD38, CD86, TPP2, TNFRSF4, TRAF6, IKBKB, ADA, NRAS, OPTN, MPL, ACTN1, IL16, ANXA1, MMP9, IFNB1, TGFB1, HLA-DRB3, RO60, ADRB3,
HLA-DRB1, MICA, CTLA4, PDCD1, DECR1, ADAM10, RNF112, KIR2DL2, IL18, TLR4, MSC, KIR2DL3, JAG1, MBD4, ITGA2, ENTPD1, FAS, IL22, IKZF1, CDCA5, IL2, CX3CR1, MT-CO2, IL2RB, IFNG,
KRAS, CD40, CD83, FCGR2C, CNR2, MBL2, CCR6, RBM45, SCAMP1, CXCR5, IL10RA, VEGFA, CD34, NOTCH2, DNMT3B, KIR2DS3, IRF4, HOXA5, ARHGEF1, IL1A, ARHGEF5, PTPN22
